microRNA set: Pxdn
Species: Mus musculus
Database: miEAA, miRTarBase mature

microRNAs (2):
- mmu-let-7b-5p
- mmu-miR-9-5p
